miR-29a
Rattus norvegicus, miRecords validated targets

Validated targets (2):
- Cav2 (caveolin 2): PMID 17652184
- Insig1 (insulin induced gene 1): PMID 17652184
